Exotropia
Homo sapiens, Human Phenotype Ontology gene annotations

A form of strabismus with one or both eyes deviated outward.

Identifier: HP:0000577
Synonyms: Outward facing eye ball
Parent terms: is a Exodeviation; is a Heterotropia
Child terms with annotated genes: Constant exotropia (1); Alternating exotropia (4); Sensory exotropia (1)

Genes with this phenotype in their diseases (126):
- ACADSB (acyl-CoA dehydrogenase short/branched chain): 2-methylbutyryl-CoA dehydrogenase deficiency (OMIM:610006)
- ADARB1 (adenosine deaminase RNA specific B1): neurodevelopmental disorder with hypotonia, microcephaly, and seizures (OMIM:618862, 1/4)
- ADD3 (adducin 3): cerebral palsy, spastic quadriplegic, 3 (OMIM:617008, 1/4)
- ADGRG1 (adhesion G protein-coupled receptor G1): complex cortical dysplasia with other brain malformations 14B (OMIM:615752, 1/5); bilateral frontoparietal polymicrogyria (OMIM:606854)
- ADNP (activity dependent neuroprotector homeobox): Helsmoortel-Van der Aa syndrome (ORPHA:404448, very rare)
- AHDC1 (AT-hook DNA binding motif containing 1): AHDC1-related intellectual disability - obstructive sleep apnea - mild dysmorphism syndrome (OMIM:615829, 4/12)
- AIMP1 (aminoacyl tRNA synthetase complex interacting multifunctional protein 1): leukodystrophy, hypomyelinating, 3 (OMIM:260600, 2/4)
- ALMS1 (ALMS1 centrosome and basal body associated protein): Severe early-childhood-onset retinal dystrophy (ORPHA:364055, occasional)
- ANKH (ANKH inorganic pyrophosphate transport regulator): craniometaphyseal dysplasia, autosomal dominant (OMIM:123000, 1/2)
- ARID2 (AT-rich interaction domain 2): Coffin-Siris syndrome 6 (OMIM:617808, 1/1)
- ARPC4 (actin related protein 2/3 complex subunit 4): developmental delay, language impairment, and ocular abnormalities (OMIM:620141, 1/7)
- ATP1A2 (ATPase Na+/K+ transporting subunit alpha 2): Alternating hemiplegia of childhood (ORPHA:2131, frequent)
- ATP1A3 (ATPase Na+/K+ transporting subunit alpha 3): Alternating hemiplegia of childhood (ORPHA:2131, frequent)
- ATRX (ATRX chromatin remodeler): intellectual disability-hypotonic facies syndrome, X-linked, 1 (OMIM:309580)
- BCOR (BCL6 corepressor): microphthalmia, syndromic 2 (OMIM:300166)
- BCORL1 (BCL6 corepressor like 1): Shukla-Vernon syndrome (OMIM:301029, 1/5)
- BLOC1S3 (biogenesis of lysosomal organelles complex 1 subunit 3): Hermansky-Pudlak syndrome 8 (OMIM:614077, 2/6)
- CABP4 (calcium binding protein 4): Severe early-childhood-onset retinal dystrophy (ORPHA:364055, occasional)
- CACNA1A (calcium voltage-gated channel subunit alpha1 A): Alternating hemiplegia of childhood (ORPHA:2131, frequent)
- CACNA1F (calcium voltage-gated channel subunit alpha1 F): congenital stationary night blindness 2A (OMIM:300071, 2/7)
- CBS (cystathionine beta-synthase): classic homocystinuria (OMIM:236200, 3/3)
- CDC42 (cell division cycle 42): Takenouchi-Kosaki syndrome (OMIM:616737, 2/2); Takenouchi-Kosaki syndrome (ORPHA:487796, occasional)
- CDKL5 (cyclin dependent kinase like 5): CDKL5-deficiency disorder (ORPHA:505652, occasional)
- COL25A1 (collagen type XXV alpha 1 chain): Congenital fibrosis of extraocular muscles (ORPHA:45358, very frequent)
- COL4A1 (collagen type IV alpha 1 chain): brain small vessel disease 1 with or without ocular anomalies (OMIM:175780)
- CRB1 (crumbs cell polarity complex component 1): retinitis pigmentosa 12 (OMIM:600105, 2/7)
- CRELD1 (CRELD disulfide isomerase 1): Jeffries-Lakhani neurodevelopmental syndrome (OMIM:620771, 1/18)
- CRIPT (CXXC repeat containing interactor of PDZ3 domain): Rothmund-Thomson syndrome type 3 (OMIM:615789)
- DNMBP (dynamin binding protein): cataract 48 (OMIM:618415, 4/12)
- DPAGT1 (dolichyl-phosphate N-acetylglucosaminephosphotransferase 1): DPAGT1-congenital disorder of glycosylation (OMIM:608093, 1/1); DPAGT1-CDG (ORPHA:86309, occasional)
- DYRK1A (dual specificity tyrosine phosphorylation regulated kinase 1A): Intellectual disability syndrome due to a DYRK1A point mutation (ORPHA:464311, occasional)
- EFNB1 (ephrin B1): craniofrontonasal syndrome (OMIM:304110)
- EIF4A2 (eukaryotic translation initiation factor 4A2): neurodevelopmental disorder with hypotonia and speech delay, with or without seizures (OMIM:620455, 1/1)
- EXOC8 (exocyst complex component 8): neurodevelopmental disorder with microcephaly, seizures, and brain atrophy (OMIM:619076, 2/3)
- FBN1 (fibrillin 1): Marfan syndrome (OMIM:154700, 72/626)
- FDXR (ferredoxin reductase): multiple mitochondrial dysfunctions syndrome 9B (OMIM:620887, 1/4)
- FGF10 (fibroblast growth factor 10): Lacrimoauriculodentodigital syndrome (ORPHA:2363, very rare)
- FGFR2 (fibroblast growth factor receptor 2): Lacrimoauriculodentodigital syndrome (ORPHA:2363, very rare)
- FGFR3 (fibroblast growth factor receptor 3): severe achondroplasia-developmental delay-acanthosis nigricans syndrome (OMIM:616482, 1/3); Lacrimoauriculodentodigital syndrome (ORPHA:2363, very rare)
- GNB1 (G protein subunit beta 1): intellectual developmental disorder, autosomal dominant 42 (OMIM:616973, 1/13)
- GNB2 (G protein subunit beta 2): neurodevelopmental disorder with hypotonia and dysmorphic facies (OMIM:619503, 1/1)
- HADHA (hydroxyacyl-CoA dehydrogenase trifunctional multienzyme complex subunit alpha): Long chain 3-hydroxyacyl-CoA dehydrogenase deficiency (ORPHA:5, frequent)
- HNRNPH2 (heterogeneous nuclear ribonucleoprotein H2): intellectual developmental disorder, X-linked, syndromic, Bain type (OMIM:300986, 1/5)
- KCNJ13 (potassium inwardly rectifying channel subfamily J member 13): Severe early-childhood-onset retinal dystrophy (ORPHA:364055, occasional)
- KDM1A (lysine demethylase 1A): palatal anomalies-widely spaced teeth-facial dysmorphism-developmental delay syndrome (OMIM:616728, 2/3); Palatal anomalies-widely spaced teeth-facial dysmorphism-developmental delay syndrome (ORPHA:477993, frequent)
- KDM2B (lysine demethylase 2B): neurodevelopmental disorder with congenital cardiac defects and variable renal and ocular abnormalities (OMIM:621474, 1/1)
- KDM6B (lysine demethylase 6B): neurodevelopmental disorder with coarse facies and mild distal skeletal abnormalities (OMIM:618505, 1/1)
- KIF21A (kinesin family member 21A): Congenital fibrosis of extraocular muscles (ORPHA:45358, very frequent); congenital fibrosis of extraocular muscles type 1 (OMIM:135700)
- LCA5 (lebercilin LCA5): Severe early-childhood-onset retinal dystrophy (ORPHA:364055, occasional)
- LIM2 (lens intrinsic membrane protein 2): cataract 19 multiple types (OMIM:615277, 8/8)
- LRAT (lecithin retinol acyltransferase): Severe early-childhood-onset retinal dystrophy (ORPHA:364055, occasional)
- LRMDA (leucine rich melanocyte differentiation associated): oculocutaneous albinism type 7 (OMIM:615179, 1/9)
- LRRC7 (leucine rich repeat containing 7): autosomal dominant intellectual developmental disorder 77 (OMIM:621415, 1/16)
- LYRM7 (LYR motif containing 7): mitochondrial complex III deficiency nuclear type 8 (OMIM:615838, 3/7)
- MADD (MAP kinase activating death domain): neurodevelopmental disorder with dysmorphic facies, impaired speech, and hypotonia (OMIM:619005, 1/9)
- MC1R (melanocortin 1 receptor): oculocutaneous albinism type 2 (OMIM:203200)
- MED16 (mediator complex subunit 16): Guillouet-Gordon syndrome (OMIM:621220, 1/1)
- MRPS34 (mitochondrial ribosomal protein S34): combined oxidative phosphorylation deficiency 32 (OMIM:617664, 2/6)
- MSL2 (MSL complex subunit 2): Karayol-Borroto-Haghshenas neurodevelopmental syndrome (OMIM:620985, 2/6)
- MT-TL2 (mitochondrially encoded tRNA leucine 2 (CUN)): Alternating hemiplegia of childhood (ORPHA:2131, frequent)
- MYF5 (myogenic factor 5): ophthalmoplegia, external, with rib and vertebral anomalies (OMIM:618155, 4/5)
- NAV3 (neuron navigator 3): neurodevelopmental disorder with poor or absent speech, dysmorphic facies, and behavioral abnormalities (OMIM:621182, 1/3)
- NGLY1 (N-glycanase 1): Alacrimia-choreoathetosis-liver dysfunction syndrome (ORPHA:404454, very rare)
- NMNAT1 (nicotinamide nucleotide adenylyltransferase 1): spondyloepiphyseal dysplasia, sensorineural hearing loss, impaired intellectual development, and leber congenital amaurosis (OMIM:619260, 2/3)
- NR2F1 (nuclear receptor subfamily 2 group F member 1): Optic atrophy-intellectual disability syndrome (ORPHA:401777, occasional)
- OCA2 (OCA2 melanosomal transmembrane protein): oculocutaneous albinism type 2 (OMIM:203200)
- OTX2 (orthodenticle homeobox 2): Severe early-childhood-onset retinal dystrophy (ORPHA:364055, occasional)
- PAX6 (paired box 6): aniridia 1 (OMIM:106210, 1/1)
- PCDHGC4 (protocadherin gamma subfamily C, 4): neurodevelopmental disorder with poor growth and skeletal anomalies (OMIM:619880, 1/19)
- PGM2L1 (phosphoglucomutase 2 like 1): neurodevelopmental disorder with hypotonia, dysmorphic facies, and skin abnormalities (OMIM:620191, 4/4)
- PHOX2A (paired like homeobox 2A): Congenital fibrosis of extraocular muscles (ORPHA:45358, very frequent); fibrosis of extraocular muscles, congenital, 2 (OMIM:602078)
- POGZ (pogo transposable element derived with ZNF domain): intellectual disability-microcephaly-strabismus-behavioral abnormalities syndrome (OMIM:616364, 2/5)
- POLRMT (RNA polymerase mitochondrial): combined oxidative phosphorylation deficiency 55 (OMIM:619743, 2/8)
- PPFIA3 (PPFI scaffold protein A3): PPFIA3-related neurodevelopmental disorder (OMIM:621122, 1/4)
- PRPH2 (peripherin 2): Severe early-childhood-onset retinal dystrophy (ORPHA:364055, occasional)
- PRPS1 (phosphoribosyl pyrophosphate synthetase 1): X-linked intellectual disability-limb spasticity-retinal dystrophy-arginine vasopressin deficiency (ORPHA:423479, frequent)
- PRR12 (proline rich 12): neuroocular syndrome 1 (OMIM:619539, 3/3)
- PTPMT1 (protein tyrosine phosphatase mitochondrial 1): neurodevelopmental disorder with ataxia and brain abnormalities (OMIM:621199, 1/6)
- PTRH2 (peptidyl-tRNA hydrolase 2): Infantile multisystem neurologic-endocrine-pancreatic disease (ORPHA:456312, frequent); neurologic, endocrine, and pancreatic disease, multisystem, infantile-onset 1 (OMIM:616263, 2/2)
- PUF60 (poly(U) binding splicing factor 60): 8q24.3 microdeletion syndrome (ORPHA:508488, occasional)
- PYCR2 (pyrroline-5-carboxylate reductase 2): leukodystrophy, hypomyelinating, 10 (OMIM:616420, 1/4)
- PYROXD1 (pyridine nucleotide-disulphide oxidoreductase domain 1): myofibrillar myopathy 8 (OMIM:617258, 1/9)
- RERE (arginine-glutamic acid dipeptide repeats): RERE-related neurodevelopmental syndrome (ORPHA:494344, occasional)
- RHOBTB2 (Rho related BTB domain containing 2): Alternating hemiplegia of childhood (ORPHA:2131, frequent)
- RNF2 (ring finger protein 2): Luo-Schoch-Yamamoto syndrome (OMIM:619460, 2/2)
- RNU5B-1 (RNA, U5B small nuclear 1): neurodevelopmental disorder with seizures and joint laxity (OMIM:621302, 1/4)
- RP1L1 (RP1 like 1): retinitis pigmentosa 88 (OMIM:618826, 1/1)
- RPE65 (retinoid isomerohydrolase RPE65): Severe early-childhood-onset retinal dystrophy (ORPHA:364055, occasional)
- RPGRIP1 (RPGR interacting protein 1): Leber congenital amaurosis 6 (OMIM:613826, 1/10)
- RPL10 (ribosomal protein L10): X-linked intellectual disability-cerebellar hypoplasia-spondylo-epiphyseal dysplasia syndrome (ORPHA:459070, occasional)
- SALL2 (spalt like transcription factor 2): coloboma, ocular, autosomal recessive (OMIM:216820, 1/3)
- SCN2A (sodium voltage-gated channel alpha subunit 2): Alternating hemiplegia of childhood (ORPHA:2131, frequent)
- SCO2 (synthesis of cytochrome C oxidase 2): cardioencephalomyopathy, fatal infantile, due to cytochrome c oxidase deficiency 1 (OMIM:604377, 1/3); Autosomal recessive axonal Charcot-Marie-Tooth disease due to copper metabolism defect (ORPHA:521411, frequent)
- SIAH1 (siah E3 ubiquitin protein ligase 1): Buratti-Harel syndrome (OMIM:619314, 1/5)
- SLC17A5 (solute carrier family 17 member 5): Salla disease (OMIM:604369)
- SLC1A3 (solute carrier family 1 member 3): Alternating hemiplegia of childhood (ORPHA:2131, frequent)
- SLC25A46 (solute carrier family 25 member 46): neuropathy, hereditary motor and sensory, type 6B (OMIM:616505)
- SLC2A1 (solute carrier family 2 member 1): Alternating hemiplegia of childhood (ORPHA:2131, frequent)
- SLC32A1 (solute carrier family 32 member 1): developmental and epileptic encephalopathy 114 (OMIM:620774, 1/4)
- SLC35A2 (solute carrier family 35 member A2): SLC35A2-CDG (ORPHA:356961, occasional)
- SLC6A8 (solute carrier family 6 member 8): creatine transporter deficiency (OMIM:300352)
- SMAD3 (SMAD family member 3): aneurysm-osteoarthritis syndrome (OMIM:613795)
- SON (SON DNA and RNA binding protein): ZTTK syndrome (ORPHA:500150, occasional)
- SOX5 (SRY-box transcription factor 5): Developmental and speech delay due to SOX5 deficiency (ORPHA:313892, frequent)
- SPATA7 (spermatogenesis associated 7): Severe early-childhood-onset retinal dystrophy (ORPHA:364055, occasional)
- TAF2 (TATA-box binding protein associated factor 2): Microcephaly-thin corpus callosum-intellectual disability syndrome (ORPHA:397951, occasional)
- TBX1 (T-box transcription factor 1): DiGeorge syndrome (OMIM:188400)
- TGFBR1 (transforming growth factor beta receptor 1): Loeys-Dietz syndrome 1 (OMIM:609192, 2/4)
- TGFBR2 (transforming growth factor beta receptor 2): Loeys-Dietz syndrome 2 (OMIM:610168, 6/10)
- THOC2 (THO complex subunit 2): intellectual developmental disorder, X-linked, syndromic, Kumar type (OMIM:300957, 2/10)
- TMEM67 (transmembrane protein 67): RHYNS Syndrome (OMIM:602152, 1/1)
- TRA2B (transformer 2 beta homolog): Ramond-Elliott neurodevelopmental syndrome (OMIM:621421, 2/10)
- TRPM3 (transient receptor potential cation channel subfamily M member 3): neurodevelopmental disorder with hypotonia, dysmorphic facies, and skeletal anomalies, with or without seizures (OMIM:620224, 2/8)
- TUBA1A (tubulin alpha 1a): Congenital fibrosis of extraocular muscles (ORPHA:45358, very frequent)
- TUBB2B (tubulin beta 2B class IIb): Congenital fibrosis of extraocular muscles (ORPHA:45358, very frequent)
- TUBB3 (tubulin beta 3 class III): Congenital fibrosis of extraocular muscles (ORPHA:45358, very frequent); fibrosis of extraocular muscles, congenital, 3A, with or without extraocular involvement (OMIM:600638)
- TYR (tyrosinase): oculocutaneous albinism type 1A (OMIM:203100)
- UBAP2L (ubiquitin associated protein 2 like): neurodevelopmental disorder with impaired language, behavioral abnormalities, and dysmorphic facies (OMIM:620494, 2/2)
- UBE3A (ubiquitin protein ligase E3A): Angelman syndrome (OMIM:105830)
- UBR5 (ubiquitin protein ligase E3 component n-recognin 5): neurodevelopmental disorder with speech delay and behavioral abnormalities (OMIM:621372, 1/1)
- UFSP2 (UFM1 specific peptidase 2): developmental and epileptic encephalopathy 106 (OMIM:620028, 1/8)
- UNC13A (unc-13 homolog A): neurodevelopmental disorder with speech delay, movement abnormalities, and seizures (OMIM:621456, 1/1)
- WARS2 (tryptophanyl tRNA synthetase 2, mitochondrial): neurodevelopmental disorder, mitochondrial, with abnormal movements and lactic acidosis, with or without seizures (OMIM:617710, 1/1); WARS2-related combined oxidative phosphorylation defect (ORPHA:572798, occasional)
- WDR11 (WD repeat domain 11): intellectual developmental disorder, autosomal recessive 78 (OMIM:620237, 1/6)
- WT1 (WT1 transcription factor): aniridia 1 (OMIM:106210, 1/1)
- ZC4H2 (zinc finger C4H2-type containing): Wieacker-Wolff syndrome (OMIM:314580)

Genes in whose patients this phenotype was looked for and not seen (1):
- RNU6ATAC (RNA, U6atac small nuclear): Mendez-Johnson immunoneurologic syndrome (OMIM:621585, 0/1)

Further genes annotated to more specific terms (5):
ALDH3A2 FBXW11 GALNT2 H4C5 NONO
